Organism: Homo sapiens
Source: Rat Genome Database disease ontology annotations
Evidence codes: IAGP association of genotype and phenotype

Genes annotated directly (1):
- HSPB8 (heat shock protein family B (small) member 8): IAGP from ClinVar; IAGP from OMIM; IAGP from ClinVar PMID:15122253; 7 more

Disease: Charcot-Marie-Tooth disease axonal type 2L
A Charcot-Marie-Tooth disease type 2 that has material basis in mutation in the HSPB8 gene.
Identifier: DOID:0110174
Synonyms: autosomal dominant Charcot-Marie-Tooth disease type 2L; axonal Charcot-Marie-Tooth disease, autosomal dominant, type 2L; axonal Charcot-Marie-Tooth neuropathy, type 2L; Charcot-Marie-Tooth disease, type 2L; CMT2L
Parent terms: is a Charcot-Marie-Tooth disease type 2; is a autosomal dominant disease
